penfluridol
Homo sapiens, DrugCentral

Targets (21):
- ADRA1D (adrenoceptor alpha 1D): pKi 6.22; gpcr
- ADRA2B (adrenoceptor alpha 2B): pKi 6.4; gpcr
- ADRA2C (adrenoceptor alpha 2C): pKi 6.35; gpcr
- ADRB3 (adrenoceptor beta 3): pKi 6.29; gpcr
- DRD1 (dopamine receptor D1): pKi 6.83; gpcr
- DRD2 (dopamine receptor D2): pKi 6.8; gpcr
- DRD3 (dopamine receptor D3): pKi 6.87; gpcr
- DRD4 (dopamine receptor D4): pKi 6; gpcr
- DRD5 (dopamine receptor D5): pKi 6.9; gpcr
- HRH1 (histamine receptor H1): pKi 6; gpcr
- HRH2 (histamine receptor H2): pKi 6; gpcr
- HTR1A (5-hydroxytryptamine receptor 1A): pKi 6.45; gpcr
- HTR1D (5-hydroxytryptamine receptor 1D): pKi 5.45; gpcr
- HTR2A (5-hydroxytryptamine receptor 2A): pKi 6.44; gpcr
- HTR2B (5-hydroxytryptamine receptor 2B): pKi 6.74; gpcr
- HTR2C (5-hydroxytryptamine receptor 2C): pKi 5.682; gpcr
- HTR5A (5-hydroxytryptamine receptor 5A): pKi 6; gpcr
- HTR6 (5-hydroxytryptamine receptor 6): pKi 6; gpcr
- OPRD1 (opioid receptor delta 1): pKi 5.77; gpcr
- OPRK1 (opioid receptor kappa 1): pKi 6; gpcr
- OPRM1 (opioid receptor mu 1): pKi 6.06; gpcr
